Organism: Mus musculus
Source: DIANA-TarBase v9

Targets supported by HITS-CLIP (2):
- Col27a1 (collagen, type XXVII, alpha 1)
- Sephs1 (selenophosphate synthetase 1)

microRNA: mmu-miR-7215-3p
